# MK-2461

Organism: Homo sapiens
Source: Probes & Drugs

Targets (27):
- AAK1 (AP2 associated kinase 1): biochemical pActivity 5.44
- ABL1 (ABL proto-oncogene 1, non-receptor tyrosine kinase): biochemical pActivity 5.11
- AURKA (aurora kinase A): biochemical pActivity 6.54
- CYP2C9 (cytochrome P450 family 2 subfamily C member 9): biochemical pActivity 5.92
- CYP3A4 (cytochrome P450 family 3 subfamily A member 4): biochemical pActivity 5.15
- FECH (ferrochelatase): biochemical pActivity 5.47
- FGFR1 (fibroblast growth factor receptor 1): inhibitor; biochemical pActivity 7.19
- FGFR2 (fibroblast growth factor receptor 2): inhibitor; biochemical pActivity 7.41
- FGFR3 (fibroblast growth factor receptor 3): inhibitor; biochemical pActivity 7.3
- FLT1 (fms related receptor tyrosine kinase 1): inhibitor; biochemical pActivity 8.0
- FLT3 (fms related receptor tyrosine kinase 3): inhibitor; biochemical pActivity 7.66
- FLT4 (fms related receptor tyrosine kinase 4): inhibitor; biochemical pActivity 7.11
- IRAK3 (interleukin 1 receptor associated kinase 3): biochemical pActivity 6.3
- IRAK4 (interleukin 1 receptor associated kinase 4): biochemical pActivity 5.83
- JAK2 (Janus kinase 2): biochemical pActivity 6.64
- KDR (kinase insert domain receptor): inhibitor; biochemical pActivity 7.36
- MAPK10 (mitogen-activated protein kinase 10): biochemical pActivity 5.33
- MAPK9 (mitogen-activated protein kinase 9): biochemical pActivity 5.71
- MERTK (MER proto-oncogene, tyrosine kinase): inhibitor; biochemical pActivity 7.62
- MET (MET proto-oncogene, receptor tyrosine kinase): inhibitor; biochemical pActivity 8.6; cellular pActivity 7.28; drug target
- MST1R (macrophage stimulating 1 receptor): inhibitor; biochemical pActivity 8.15
- NQO2 (N-ribosyldihydronicotinamide:quinone dehydrogenase 2): biochemical pActivity 4.28
- NTRK1 (neurotrophic receptor tyrosine kinase 1): inhibitor; biochemical pActivity 7.34
- NTRK2 (neurotrophic receptor tyrosine kinase 2): inhibitor; biochemical pActivity 7.21
- PDGFRB (platelet derived growth factor receptor beta): inhibitor; biochemical pActivity 7.66
- PIP4K2C (phosphatidylinositol-5-phosphate 4-kinase type 2 gamma): biochemical pActivity 5.99
- RET (ret proto-oncogene): biochemical pActivity 6.19
